Gene list: JVM-2
Species: Homo sapiens
Database: Harmonizome dataset Sanger Dependency Map Cancer Cell Line Proteomics
Description: cell line derived from B-Cell Non-Hodgkin's Lymphoma Tumour (Cell Model Passports, SIDM01013)
Link: https://cellmodelpassports.sanger.ac.uk/passports/SIDM01013
Set type: cell line
Association: gene-cell line associations by differential expression of genes across cell lines
Measurement: protein expression by mass spectrometry

Higher abundance (99):
ABRACL, ACTBL2, ACTR2, ACTR3, ARHGAP17, ARPC1B, ARPC2, ARPC3, ARPC5, AVEN, B2M, BACC1, BCL10, CAPZA1, CAPZB, CASP1, CCDC50, CD58, CDC42, CDV3, COL1A2, COMMD3, COMMD8, CROCC, CYP24A1,
DCPS, DCTPP1, DOHH, DYNC2H1, EHD1, FNBP1, GAL, GLRX, GPSM3, HLA-B, HLA-C, HLA-G, IFI35, IGHM, ISG15, ISG20, LAP3, LRCH3, LRRC8D, LSM2, LSM3, LSM6, LYSMD2, MBNL1, MX1,
NAA40, NAPA, NCF2, NEFM, NFKB1, NIBAN2, NMI, NR3C1, NXN, OSTF1, PAK1, PIP4K2A, PLS1, POP4, PPM1A, PPM1D, PRMT2IP, PSD4, PSMB10, PSMB8, PSMB9, PSME2, RABEP2, RFTN1, RHOG,
SEPHS2, SH3KBP1, SH3RF1, SRA1, STAT1, STAT2, STK10, STK4, SUB1, TEX2, TMSB10, TMSB4X, TNFAIP8, TNIK, TNIP2, TRAFD1, TRIM21, TYMP, UBA5, UBE2L6, UBE2N, VASP, WASF2, ZBED1

Lower abundance (99):
- ACBD5 (acyl-CoA binding domain containing 5)
- AGPAT1 (1-acylglycerol-3-phosphate O-acyltransferase 1)
- APOB (apolipoprotein B)
- ATN1 (atrophin 1)
- ATP1A2 (ATPase Na+/K+ transporting subunit alpha 2)
- C1D (C1D nuclear receptor corepressor)
- C1orf35 (chromosome 1 open reading frame 35)
- CACTIN (cactin, spliceosome C complex subunit)
- CCDC134 (coiled-coil domain containing 134)
- CCNB2 (cyclin B2)
- CD81 (CD81 molecule)
- CDC42BPA (CDC42 binding protein kinase alpha)
- CEBPZ (CCAAT enhancer binding protein zeta)
- CERS2 (ceramide synthase 2)
- CFAP20 (cilia and flagella associated protein 20)
- CHAC2 (ChaC glutathione specific gamma-glutamylcyclotransferase 2)
- CNP (2',3'-cyclic nucleotide 3' phosphodiesterase)
- COIL (coilin)
- CTBS (chitobiase)
- CTTNBP2NL (CTTNBP2 N-terminal like)
- DCPH1 (damage control phosphatase 1)
- DCUN1D5 (defective in cullin neddylation 1 domain containing 5)
- DGKA (diacylglycerol kinase alpha)
- DHRS4 (dehydrogenase/reductase 4)
- DNAAF5 (dynein axonemal assembly factor 5)
- DNAJB2 (DnaJ heat shock protein family (Hsp40) member B2)
- DNAJC16 (DnaJ heat shock protein family (Hsp40) member C16)
- FDFT1 (farnesyl-diphosphate farnesyltransferase 1)
- FSAF1 (40S small subunit processome assembly factor 1)
- GAS2 (growth arrest specific 2)
- GOLM1 (golgi membrane protein 1)
- H1-1 (H1.1 linker histone, cluster member)
- IPO7 (importin 7)
- KATNB1 (katanin regulatory subunit B1)
- KIFAP3 (kinesin associated protein 3)
- KNTC1 (kinetochore associated 1)
- KRT33B (keratin 33B)
- KRT75 (keratin 75)
- L2HGDH (L-2-hydroxyglutarate dehydrogenase)
- LAS1L (LAS1 like ribosome biogenesis factor)
- MECR (mitochondrial trans-2-enoyl-CoA reductase)
- MED20 (mediator complex subunit 20)
- MED6 (mediator complex subunit 6)
- MEPCE (methylphosphate capping enzyme)
- MIR4645 (microRNA 4645)
- MLLT1 (MLLT1 super elongation complex subunit)
- MPHOSPH6 (M-phase phosphoprotein 6)
- MPP1 (MAGUK p55 scaffold protein 1)
- MRPL16 (mitochondrial ribosomal protein L16)
- MRPL21 (mitochondrial ribosomal protein L21)
- MYOF (myoferlin)
- NDUFA12 (NADH:ubiquinone oxidoreductase subunit A12)
- NDUFA7 (NADH:ubiquinone oxidoreductase subunit A7)
- NDUFB2 (NADH:ubiquinone oxidoreductase subunit B2)
- NDUFB5 (NADH:ubiquinone oxidoreductase subunit B5)
- NDUFB9 (NADH:ubiquinone oxidoreductase subunit B9)
- NDUFS1 (NADH:ubiquinone oxidoreductase core subunit S1)
- NDUFV1 (NADH:ubiquinone oxidoreductase core subunit V1)
- NKIRAS1 (NFKB inhibitor interacting Ras like 1)
- NSMCE1 (NSE1 component of SMC5/6 complex)
- NUP155 (nucleoporin 155)
- NXF1 (nuclear RNA export factor 1)
- PACSIN3 (protein kinase C and casein kinase substrate in neurons 3)
- PDP1 (pyruvate dehydrogenase phosphatase catalytic subunit 1)
- PER1 (period circadian regulator 1)
- PIGK (phosphatidylinositol glycan anchor biosynthesis class K)
- PPP1R13L (protein phosphatase 1 regulatory subunit 13 like)
- PREB (prolactin regulatory element binding)
- RBM28 (RNA binding motif protein 28)
- RCN2 (reticulocalbin 2)
- RHOT1 (ras homolog family member T1)
- RPF2 (ribosome production factor 2 homolog)
- RPL7L1 (ribosomal protein L7 like 1)
- RPP38 (ribonuclease P/MRP subunit p38)
- RRP36 (ribosomal RNA processing 36)
- SCFD2 (sec1 family domain containing 2)
- SDK1 (sidekick cell adhesion molecule 1)
- SEH1L (SEH1 like nucleoporin)
- SIRT1 (sirtuin 1)
- SLC25A20 (solute carrier family 25 member 20)
- SLC30A9 (solute carrier family 30 member 9)
- SLC7A1 (solute carrier family 7 member 1)
- SPAG1 (sperm associated antigen 1)
- SUPV3L1 (Suv3 like RNA helicase)
- TBL3 (transducin beta like 3)
- TECR (trans-2,3-enoyl-CoA reductase)
- TGS1 (trimethylguanosine synthase 1)
- THOC5 (THO complex subunit 5)
- THOC6 (THO complex subunit 6)
- TIMM22 (translocase of inner mitochondrial membrane 22)
- TMTC3 (transmembrane O-mannosyltransferase targeting cadherins 3)
- TOMM20 (translocase of outer mitochondrial membrane 20)
- TSC2 (TSC complex subunit 2)
- TTC17 (tetratricopeptide repeat domain 17)
- UTP15 (UTP15 small subunit processome component)
- VAT1 (vesicle amine transport 1)
- YTHDC1 (YTH N6-methyladenosine RNA binding protein C1)
- ZFTRAF1 (zinc finger TRAF-type and ring finger containing 1)
- ZNF346 (zinc finger protein 346)
